# PMC2955993__F1

Organism: Homo sapiens
Source: Harmonizome dataset PFOCR Pathway Figure Associations 2023
Set type: pathway

Complement and Periodontitis (Pathway Figure Optical Character Recognition, )

Genes (8):
C3 C2 CD59 C1S CD46 C5 FH CR1

Study: PMC2955993
Link: https://pfocr.wikipathways.org/figures/PMC2955993__F1.html
